Organism: Xenopus laevis
Source: Gene Ontology annotations
Aspect: biological process
Evidence codes: IEA electronic annotation

Genes annotated directly (2):
- taf1b.L: acts upstream of or within, IEA
- taf1a.L: acts upstream of or within, IEA

Further genes annotated to more specific terms (1):
rrn3.L

GO term: transcription by RNA polymerase I
The synthesis of RNA from a DNA template by RNA polymerase I (RNAP I), originating at an RNAP I promoter.
Identifier: GO:0006360
Synonyms: transcription from Pol I promoter; transcription from RNA polymerase I promoter
Parent terms: is a DNA-templated transcription
Child terms with annotated genes: transcription initiation at RNA polymerase I promoter (2)
